Set: stream
Species: Homo sapiens
Database: Harmonizome dataset GeneRIF Biological Term Annotations
Set type: biological term
Association: gene-biological term associations from literature-supported statements describing functions of genes
Measurement: association by literature curation

Genes (7):
- KRT79 (keratin 79)
- BCL2L1 (BCL2 like 1)
- ANXA5 (annexin A5)
- CTCF (CCCTC-binding factor)
- ROCK1 (Rho associated coiled-coil containing protein kinase 1)
- GFAP (glial fibrillary acidic protein)
- AKT1 (AKT serine/threonine kinase 1)
